Aeromonas sobria: curated Gene Ontology annotations
Source: UniProt-GOA
Evidence codes: EXP inferred from experiment

extracellular region (cellular component, GO:0005576)
- asp (Aeromonas extracellular serine protease): located in, EXP PMID:18462393; located in, EXP PMID:25784551; located in, EXP PMID:11092244
- W5JXD7 (ASP external chaperone): located in, EXP PMID:25784551

periplasmic space (cellular component, GO:0042597)
- asp: located in, EXP PMID:25784551; located in, EXP PMID:12446656
- W5JXD7: located in, EXP PMID:25784551; located in, EXP PMID:11092244; located in, EXP PMID:12446656
